# frontotemporal dementia and/or amyotrophic lateral sclerosis 7

Organism: Saccharomyces cerevisiae S288C
Source: Alliance of Genome Resources disease annotations
Evidence codes: ISS sequence or structural similarity

A frontotemporal dementia and/or amyotrophic lateral sclerosis that has material basis in heterozygous mutation in CHMP2B on 3p11.2.

Associated genes (1):
- DID4 (ESCRT-III subunit protein DID4): implicated, ISS based on CHMP2B (Hsa) PMID:37509182

Identifier: DOID:0111227
Synonyms: ALS17; ALS17 (FORMERLY); amyotrophic lateral sclerosis 17; AMYOTROPHIC LATERAL SCLEROSIS 17 (FORMERLY); amyotrophic lateral sclerosis type 17; CHMP2B-RELATED
Parent terms: is a Frontotemporal Dementia and/or Amyotrophic Lateral Sclerosis
